Organism: Candida dubliniensis CD36
Source: Gene Ontology annotations
Aspect: biological process
Evidence codes: IEA electronic annotation

Genes annotated directly (1):
- RSP5 (NEDD4 family E3 ubiquitin-protein ligase): acts upstream of or within, IEA

GO term: negative regulation of Golgi to plasma membrane protein transport
Any process that stops, prevents, or reduces the frequency, rate or extent of the transport of proteins from the Golgi to the plasma membrane.
Identifier: GO:0042997
Synonyms: down regulation of Golgi to plasma membrane protein transport; down-regulation of Golgi to plasma membrane protein transport; downregulation of Golgi to plasma membrane protein transport
Parent terms: is a regulation of Golgi to plasma membrane protein transport; is a negative regulation of protein transport; is a negative regulation of protein localization to plasma membrane
Regulates: negatively regulates Golgi to plasma membrane protein transport
